Organism: Homo sapiens
Source: Enrichr library Rummagene signatures
Set type: gene sets mined from supplementary tables of open-access papers
Resource: https://rummagene.com/

Labelled up (17):
- H2AC25 (H2A clustered histone 25)
- SLC9A1 (solute carrier family 9 member A1)
- REEP6 (receptor accessory protein 6)
- CRABP2 (cellular retinoic acid binding protein 2)
- LFNG (LFNG O-fucosylpeptide 3-beta-N-acetylglucosaminyltransferase)
- KRT8 (keratin 8)
- MAP1LC3A (microtubule associated protein 1 light chain 3 alpha)
- SH2B3 (SH2B adaptor protein 3)
- DLX3 (distal-less homeobox 3)
- MKNK2 (MAPK interacting serine/threonine kinase 2)
- LMTK3 (lemur tail kinase 3)
- BAIAP2 (BAR/IMD domain containing adaptor protein 2)
- EEF1A2 (eukaryotic translation elongation factor 1 alpha 2)
- SLC2A3 (solute carrier family 2 member 3)
- DNAJB1 (DnaJ heat shock protein family (Hsp40) member B1)
- MAST3 (microtubule associated serine/threonine kinase 3)
- SLC2A14 (solute carrier family 2 member 14)

Set: PMC5342713-oncotarget-07-74931-s002.xlsx-A - ChIP-seq Data-Up In Expression And H3ac
Study: PMC5342713
